dihydrolipoyllysine-residue succinyltransferase activity
Candida albicans SC5314, Gene Ontology annotations

Catalysis of the reaction: N(6)-[(R)-dihydrolipoyl]-L-lysyl-[2-oxoglutarate dehydrogenase complex component E2] + succinyl-CoA = N(6)-[(R)-S(8)-succinyldihydrolipoyl]-L-lysyl-[2-oxoglutarate dehydrogenase complex component E2] + CoA.

Identifier: GO:0004149
Synonyms: dihydrolipoamide S-succinyltransferase activity
Parent terms: is a S-succinyltransferase activity; is a catalytic activity, acting on a protein
Aspect: molecular function
Evidence codes: IBA biological aspect of ancestor; IEA electronic annotation

Genes annotated directly (1):
- KGD2 (alpha-ketoglutarate dehydrogenase): enables, IEA; IBA
